Organism: Homo sapiens
Source: MSigDB 2026.2.Hs, GO biological process

Members (83):
- KLF2 (KLF transcription factor 2)
- KCNA5 (potassium voltage-gated channel subfamily A member 5)
- AIFM1 (apoptosis inducing factor mitochondria associated 1)
- TXNIP (thioredoxin interacting protein)
- PDGFD (platelet derived growth factor D)
- HMOX1 (heme oxygenase 1)
- HBB (hemoglobin subunit beta)
- MAP1LC3A (microtubule associated protein 1 light chain 3 alpha)
- AQP1 (aquaporin 1 (Colton blood group))
- ADAM9 (ADAM metallopeptidase domain 9)
- SOD2 (superoxide dismutase 2)
- CYP1B1 (cytochrome P450 family 1 subfamily B member 1)
- NET1 (neuroepithelial cell transforming 1)
- PARK7 (Parkinsonism associated deglycase)
- NFE2L2 (NFE2 like bZIP transcription factor 2)
- DUSP1 (dual specificity phosphatase 1)
- MIR103A1 (microRNA 103a-1)
- TNFAIP3 (TNF alpha induced protein 3)
- ERN1 (endoplasmic reticulum to nucleus signaling 1)
- ECT2 (epithelial cell transforming 2)
- OSER1 (oxidative stress responsive serine rich 1)
- PPIF (peptidylprolyl isomerase F)
- MT-ND5 (mitochondrially encoded NADH dehydrogenase 5)
- IL6 (interleukin 6)
- MAP3K5 (mitogen-activated protein kinase kinase kinase 5)
- CDK1 (cyclin dependent kinase 1)
- TRPM2 (transient receptor potential cation channel subfamily M member 2)
- SIRPA (signal regulatory protein alpha)
- PRDX3 (peroxiredoxin 3)
- RHOB (ras homolog family member B)
- CBX8 (chromobox 8)
- TOP2B (DNA topoisomerase II beta)
- RIPK3 (receptor interacting serine/threonine kinase 3)
- SIRT1 (sirtuin 1)
- FABP1 (fatty acid binding protein 1)
- CAT (catalase)
- MMP2 (matrix metallopeptidase 2)
- PRKCD (protein kinase C delta)
- FXN (frataxin)
- CASP3 (caspase 3)
- RELA (RELA proto-oncogene, NF-kB subunit)
- HDAC6 (histone deacetylase 6)
- BECN1 (beclin 1)
- ANKZF1 (ankyrin repeat and zinc finger peptidyl tRNA hydrolase 1)
- PRKAA1 (protein kinase AMP-activated catalytic subunit alpha 1)
- HBA2 (hemoglobin subunit alpha 2)
- CAPN2 (calpain 2)
- SETX (senataxin)
- TRPA1 (transient receptor potential cation channel subfamily A member 1)
- BAK1 (BCL2 antagonist/killer 1)
- LCN2 (lipocalin 2)
- SOD1 (superoxide dismutase 1)
- COL1A1 (collagen type I alpha 1 chain)
- RIPK1 (receptor interacting serine/threonine kinase 1)
- KLF4 (KLF transcription factor 4)
- ABL1 (ABL proto-oncogene 1, non-receptor tyrosine kinase)
- PLEKHA1 (pleckstrin homology domain containing A1)
- CFL1 (cofilin 1)
- HSP90AA1 (heat shock protein 90 alpha family class A member 1)
- MYB (MYB proto-oncogene, transcription factor)
- EEF2 (eukaryotic translation elongation factor 2)
- GPX1 (glutathione peroxidase 1)
- PPEF2 (protein phosphatase with EF-hand domain 2)
- AREG (amphiregulin)
- RPS3 (ribosomal protein S3)
- TXN (thioredoxin)
- MAPK7 (mitogen-activated protein kinase 7)
- HP (haptoglobin)
- IL18RAP (interleukin 18 receptor accessory protein)
- MIR107 (microRNA 107)
- HBA1 (hemoglobin subunit alpha 1)
- FYN (FYN proto-oncogene, Src family tyrosine kinase)
- BNIP3 (BCL2 interacting protein 3)
- MDM2 (MDM2 proto-oncogene)
- CRK (CRK proto-oncogene, adaptor protein)
- PCNA (proliferating cell nuclear antigen)
- IL18BP (interleukin 18 binding protein)
- CRYAB (crystallin alpha B)
- EDN1 (endothelin 1)
- PPP5C (protein phosphatase 5 catalytic subunit)
- ZNF580 (zinc finger protein 580)
- NPPA (natriuretic peptide A)
- MAPK13 (mitogen-activated protein kinase 13)

Set: GOBP_RESPONSE_TO_HYDROGEN_PEROXIDE
response to hydrogen peroxide
Exact source: GO:0042542
